Organism: Homo sapiens
Source: Harmonizome dataset GO Biological Process Annotations 2015
Set type: biological process

Genes (9):
- ACSL6 (acyl-CoA synthetase long chain family member 6)
- BGLAP (bone gamma-carboxyglutamate protein)
- FOS (Fos proto-oncogene, AP-1 transcription factor subunit)
- FOSL1 (FOS like 1, AP-1 transcription factor subunit)
- MSTN (myostatin)
- NOX3 (NADPH oxidase 3)
- OTOP1 (otopetrin 1)
- SPARC (secreted protein acidic and cysteine rich)
- STX1A (syntaxin 1A)

Gene set: response to gravity
Any process that results in a change in state or activity of a cell or an organism (in terms of movement, secretion, enzyme production, gene expression, etc.) as a result of a gravitational stimulus. (Gene Ontology, GO_0009629)
Link: http://amigo.geneontology.org/amigo/term/GO:0009629
